plastid-encoded plastid rna polymerase complex
Homo sapiens, Harmonizome dataset COMPARTMENTS Text-mining Protein Localization Evidence Scores

An RNA polymerase complex containing polypeptides encoded by the plastid genome. Plastid-encoded DNA-directed RNA polymerases resemble eubacterial multisubunit RNA polymerases, with a core composed of alpha, beta, and beta-prime subunits. Some forms contain multiple additional subunits. An additional sigma factor subunit is required for promoter recognition. (Gene Ontology, GO_0000427)

Set type: cellular component
Association: protein-cellular component associations from automated text-mining of biomedical literature
Measurement: association by text-mining

Genes (126):
CNDP2, LDHB, PGM1, PEPD, PGM2, ACP1, LAP3, PGM3, VPS11, ENPEP, GLO1, LDHA, PGD, MPI, IDH1, AK1, SORD, OR1E1, SHMT2, ITPA, FUCA1, ABHD16A, MYBL1, AK2, ENO1,
PTBP2, AK3, GRN, OR4Q3, GPT2, ESD, GRIA1, PRTG, GRIA4, IDH2, PTER, NLRP4, GPT, OR5AC2, PXK, PNP, GRIA3, GSR, ADH1A, ADK, INPP5J, CMPK1, PEBP1, OR1J2, DAZAP2,
PRTN3, TPH1, GLA, HEXA, F13B, GBA2, CKB, PIGC, SART1, MDH1, GPI, AFM, HAGH, PAX9, G6PD, PKM, HCRTR1, PRKCA, GUK1, SHMT1, ACO2, HBD, MIER1, GPD2, LALBA,
A2M, GART, TPI1, TGM1, GANC, C5AR1, SCN2A, NT5C, GAPDH, BDH1, ENO2, ABHD14A, PGK1, RAP1B, GRM7, BDKRB2, NDUFAB1, B2M, HBB, MDH2, TALDO1, CFB, CLPS, ME1, GPANK1,
FGF19, ABO, FH, PAH, CTSE, ACO1, STAB2, TK1, ALB, ADA, CSN1S1, PAPPA, DDX21, HTRA1, CA2, SOD2, ALDH2, GC, MMP11, AHSG, ACP2, CLPP, DSPP, GRIA2, SLC17A5,
HPX
